Disease: developmental and epileptic encephalopathy 78
Species: Caenorhabditis elegans
Database: Alliance of Genome Resources disease annotations
Description: A developmental and epileptic encephalopathy characterized by onset in the first days or weeks of life of refractory seizures followed by severely impaired intellectual development that has material basis in heterozygous mutation in the GABRA2 gene on chromosome 4p12.
Identifier: DOID:0112214
Synonyms: DEE78; early infantile epileptic encephalopathy 78; EIEE78
Parent terms: is a early infantile epileptic encephalopathy; is a autosomal dominant disease; is a developmental and epileptic encephalopathy
Evidence codes: IEA electronic annotation

Associated genes (2):
- lgc-36 (Ligand-Gated ion Channel): implicated via orthology, IEA based on GABRA2 (Hsa)
- lgc-37 (Ligand-Gated ion Channel): implicated via orthology, IEA based on GABRA2 (Hsa)
